Organism: Homo sapiens
Source: Rat Genome Database disease ontology annotations
Evidence codes: IAGP association of genotype and phenotype

Genes annotated directly (1):
- MADD (MAP kinase activating death domain): IAGP from ClinVar; IAGP from OMIM; IAGP from ClinVar PMID:25741868

Disease: DEEAH Syndrome
An autosomal recessive multisystemic disorder with onset in early infancy. The patients have failure to thrive and severely impaired global development with poor acquisition of motor, cognitive, and language skills. Patients also have dysmorphic and myopathic facial features.
Identifier: DOID:9003974
Synonyms: DEEAH; developmental delay with endocrine, exocrine, autonomic, and hematologic abnormalities
Parent terms: is a syndrome; is a Multiple Abnormalities
